MP_PREAXIAL_POLYDACTYLY
Mus musculus, MSigDB 2026.2.Mm, Mammalian Phenotype Ontology

duplication of all or part of the first ray on one or more of the autopods

Exact source: MP:0009743

Members (39):
- Cilk1 (ciliogenesis associated kinase 1)
- Ift122 (intraflagellar transport 122)
- Tmem107 (transmembrane protein 107)
- Kif7 (kinesin family member 7)
- Ccp110 (centriolar coiled coil protein 110)
- Vps25 (vacuolar protein sorting 25)
- Rpgrip1l (Rpgrip1-like)
- Bmp4 (bone morphogenetic protein 4)
- Alx4 (aristaless-like homeobox 4)
- Ptch1 (patched 1)
- Tctn2 (tectonic family member 2)
- Pax9 (paired box 9)
- Gli3 (GLI-Kruppel family member GLI3)
- Recql4 (RecQ protein-like 4)
- Sclt1 (sodium channel and clathrin linker 1)
- Efnb1 (ephrin B1)
- Ift88 (intraflagellar transport 88)
- Dph1 (diphthamide biosynthesis 1)
- Tbc1d32 (TBC1 domain family, member 32)
- Smg9 (SMG9 nonsense mediated mRNA decay factor)
- Kcnj2 (potassium inwardly-rectifying channel, subfamily J, member 2)
- Cplane1 (ciliogenesis and planar polarity effector 1)
- Mosmo (modulator of smoothened)
- Mks1 (MKS transition zone complex subunit 1)
- Cplane2 (ciliogenesis and planar polarity effector 2)
- Ptk7 (PTK7 protein tyrosine kinase 7)
- Cc2d2a (coiled-coil and C2 domain containing 2A)
- Ift56 (intraflagellar transport 56)
- Fras1 (Fraser extracellular matrix complex subunit 1)
- Megf8 (multiple EGF-like-domains 8)
- Frem2 (Fras1 related extracellular matrix protein 2)
- Qsox1 (quiescin Q6 sulfhydryl oxidase 1)
- Ift172 (intraflagellar transport 172)
- Sdccag8 (serologically defined colon cancer antigen 8)
- B9d1 (B9 protein domain 1)
- Tctn1 (tectonic family member 1)
- Cdk20 (cyclin dependent kinase 20)
- Ift80 (intraflagellar transport 80)
- Ift25 (intraflagellar transport 25)
